Organism: Homo sapiens
Source: miEAA, miRTarBase mature

microRNAs (1):
hsa-miR-7-5p

microRNA set: RPS19BP1
